UROD-related phototoxic porphyria
Homo sapiens, GenCC gene-disease validity submissions

Identifier: MONDO:0100498

Genes (1):
- UROD (uroporphyrinogen decarboxylase): definitive (semidominant, Ambry Genetics); definitive (semidominant, ClinGen) PMID:2243121 PMID:2862415; strong (semidominant, PanelApp Australia) PMID:9792863 PMID:23545314
